Organism: Homo sapiens
Source: Harmonizome dataset GDSC Cell Line Gene Expression Profiles
Set type: cell line
Association: gene-cell line associations by differential expression of gene across cell lines
Measurement: gene expression by microarray

High expression (171):
F9, FAT4, MDFI, PDS5B, NPY5R, SLC9A6, PAX3, DKK2, PRND, RFPL1S, UTS2, OSGEPL1, CCK, SARNP, NCKAP1L, SLITRK3, HOXD13, HOXB13, RCOR1, USO1, GDAP1, AIFM1, EXO1, ANGEL2, NCAN,
DSC1, ATOH1, NR0B1, KATNA1, PMS1, TRAPPC2, FLRT2, ASGR1, DCAKD, IL11RA, SUMO1, PRR3, CACNA1I, HTATSF1, ZNF280D, UPF3B, NPY1R, LOC650293, RIDA, COL21A1, JAKMIP2, XPOT, STARD13, TRPM8, CPB2,
SV2B, SRSF1, TBC1D9, SEH1L, CDH11, TRIM32, NKX2-2, MOS, PTPN13, IARS1, GSTM4, CREB1, CHCHD7, CAPRIN1, METAP2, NKX6-1, H1-4, KRT3, CRYZL1, LDB2, MSRA, NLGN4X, CDC40, WDR19, TSEN2,
SLC25A21, ZCCHC4, STX6, CAMK1G, ORC4, TAS2R10, BCL11B, MED23, ERC2, TRHDE, RCHY1, ZNF480, TRMT9B, SETMAR, WDFY3, IVNS1ABP, PPP1R1A, CALCB, IRS2, ATRX, ADCYAP1R1, MAFB, EPHA4, SHPRH, KIR2DL1,
OLFM1, SIM2, NOL10, ABHD6, HNRNPH3, SNUPN, SYN1, NUDT11, ZFX, DET1, DLG2, MAP2K6, CSAD, VBP1, ZRSR2, SGCG, ACTN2, CER1, FCGRT, NFYB, FZD8, ISLR, CD248, GLCE, XPO1,
PDPR, NDST4, TRPM4, DYRK3, GLG1, RIC8B, DDR2, MC3R, MSH5, TMLHE, WASF1, INTS7, TOMM20, KLK14, SLC12A1, ZMYM4, IL25, PAPSS1, ZNF286A, AASS, H2BC13, ABCE1, SLC19A3, MYBPC3, PCDH8,
HDDC2, ZNF510, PRDM8, RIF1, PTGER3, NEUROD6, CACNA1E, CEP76, CPB1, ADRA1D, SPATA7, PEG3, LY6G6D, KCTD20, PLAG1, SLC35E2A, PRR4, EIF2B3, FKTN, DPYSL2, CACNA1G

Low expression (100):
TMEM62, IRF1, MAP3K14, WIPI1, PRKACA, TNIP1, EHD4, PLK3, PPP2R5B, RPN1, LLGL2, CCIN, ANAPC2, TNS3, IFI30, TPSAB1, SPRR1A, ARHGAP1, SUOX, SDF2L1, FICD, CLTB, SEC24C, ALDH1A3, CAP1,
CHI3L1, A4GALT, USP53, FOSL1, GCK, ATP1B1, VCPIP1, XAB2, ZC3H12A, PIP4K2A, SPAG4, NUP62, PLEKHG6, P4HB, NIPAL3, TPSD1, GMIP, GRK6, DOCK6, CC2D1A, NKX3-1, SEMA3B, TMED1, SPHK1, IQCC,
AKT1, VEGFC, EDC4, HYAL3, FBXW4P1, YIPF2, RIMS2, POLD4, PLAAT4, LIMS2, GBE1, MRAS, RARB, SGK2, TXLNA, SIK1, LHX1, SLC2A6, PTDSS2, PPIB, IFNA10, SUSD6, NUCB1, OLR1, CDK2AP2,
ITGA3, ACTN4, ACSL5, SLCO2A1, NXF2, APOBEC2, PDIA4, CD2BP2, PDE3A, MAP3K6, AMFR, RAPSN, TAPBPL, UPP1, LEFTY2, GPR75, SYNM, RAB9BP1, SERPINB9, PLOD1, ST6GALNAC2, HLCS, HAS2, TMPRSS5, MIA

Gene set: ES3
